retinitis pigmentosa 77
Xenopus tropicalis, Alliance of Genome Resources disease annotations

A retinitis pigmentosa that has material basis in mutation in the REEP6 gene on chromosome 19p13.

Identifier: DOID:0080350
Synonyms: REEP6-RELATED CONDITION; REEP6-RELATED DISORDERS; RP77
Parent terms: is a autosomal recessive disease; is a retinitis pigmentosa
Evidence codes: IEA electronic annotation

Associated genes (1):
- reep6 (receptor accessory protein 6): implicated via orthology, IEA based on REEP6 (Hsa), Reep6 (Mmu)
